# CYTB

Organism: Homo sapiens
Source: miEAA, miRTarBase mature

microRNAs (9):
- hsa-miR-100-5p
- hsa-miR-1301-3p
- hsa-miR-140-5p
- hsa-miR-151a-5p
- hsa-miR-186-5p
- hsa-miR-29a-3p
- hsa-miR-423-3p
- hsa-miR-652-3p
- hsa-miR-744-5p
